# olfactory receptor activity

Organism: Gallus gallus
Source: Gene Ontology annotations
Aspect: molecular function
Evidence codes: IBA biological aspect of ancestor; IEA electronic annotation

Combining with an odorant and transmitting the signal from one side of the membrane to the other to initiate a change in cell activity in response to detection of smell.

Genes annotated directly: enables, IEA; IBA (184):
A0A1L1RLD5, A0A8V0WZT1, A0A8V0X0G8, A0A8V0X0K4, A0A8V0X0L0, A0A8V0X0S9, A0A8V0X203, A0A8V0X226, A0A8V0X261, A0A8V0X282, A0A8V0X2A0, A0A8V0X2C2, A0A8V0X2F5, A0A8V0X2H5, A0A8V0X2T0, A0A8V0X3E5, A0A8V0X3H0, A0A8V0X3J1, A0A8V0X3J4, A0A8V0X4V3, A0A8V0X4W0, A0A8V0X4Y6, A0A8V0X4Z5, A0A8V0X554, A0A8V0X582,
A0A8V0X595, A0A8V0X5E3, A0A8V0X5P0, A0A8V0X5R0, A0A8V0X5S2, A0A8V0X5S6, A0A8V0X5W8, A0A8V0X659, A0A8V0X661, A0A8V0X6A6, A0A8V0X6V7, A0A8V0X6W6, A0A8V0X770, A0A8V0X7A2, A0A8V0X7R5, A0A8V0X809, A0A8V0X847, A0A8V0X869, A0A8V0X875, A0A8V0X887, A0A8V0X8D1, A0A8V0X8F7, A0A8V0X8I1, A0A8V0X8J4, A0A8V0X8S2,
A0A8V0X949, A0A8V0X961, A0A8V0X9I8, A0A8V0X9M2, A0A8V0X9R0, A0A8V0X9Y0, A0A8V0XAA0, A0A8V0XAB7, A0A8V0XAD4, A0A8V0XAH7, A0A8V0XAK9, A0A8V0XAP7, A0A8V0XAQ8, A0A8V0XAT6, A0A8V0XB02, A0A8V0XB25, A0A8V0XB75, A0A8V0XB84, A0A8V0XBD8, A0A8V0XBG0, A0A8V0XBJ7, A0A8V0XBN1, A0A8V0XBT8, A0A8V0XC55, A0A8V0XC75,
A0A8V0XC99, A0A8V0XCE0, A0A8V0XCH8, A0A8V0XCS6, A0A8V0XCU4, A0A8V0XD31, A0A8V0XDG1, A0A8V0XDJ3, A0A8V0XDY8, A0A8V0XEE3, A0A8V0XEE9, A0A8V0XEG9, A0A8V0XEL1, A0A8V0XEU6, A0A8V0XF47, A0A8V0XFA8, A0A8V0XFX9, A0A8V0XG61, A0A8V0XIY4, A0A8V0ZIJ3, A0A8V1AG29, COR1, COR2, COR8, COR9,
LOC100857541, LOC100858353, LOC100858457, LOC101750836, LOC101751605, LOC107049037, LOC107049066, LOC107049210, LOC107053361, LOC107056251, LOC107056257, LOC112530804, LOC112530829, LOC112530840, LOC112530854, LOC112530880, LOC112530888, LOC112533538, LOC112533554, LOC121106487, LOC121106936, LOC121107666, LOC121107780, LOC121107931, LOC121107933,
LOC121107948, LOC121107965, LOC121107978, LOC121107979, LOC121107983, LOC121107989, LOC121107996, LOC121107999, LOC121108000, LOC121108003, LOC121108014, LOC121108017, LOC121108021, LOC121108026, LOC121108041, LOC121108045, LOC121108048, LOC121108709, LOC121112323, LOC121112367, LOC121112377, LOC121112379, LOC121112380, LOC121112382, LOC121112390,
LOC121112396, LOC121112397, LOC121112398, LOC121112401, LOC121112410, LOC121112730, LOC121112761, LOC121112765, LOC121112771, LOC124416961, LOC417291, LOC419080, LOC427948, LOC428119, LOC428816, LOC429721, LOC429798, LOC768958, LOC769317, OLFR3A, OLFR6, OR1052, OR10A7, OR14J1L67, OR4S2,
OR51M1, OR52B2, OR52L1, OR52R1, OR5AP2, OR5AS1, OR5I1, OR8U1, OR9Q1

Genes annotated directly: enables, IBA (43):
A0A8V0X403 A0A8V0X3I9 A0A8V0XDP5 A0A8V0XDM0 A0A8V0XCM9 A0A8V0X3A8 A0A8V0XBE3 A0A8V0X5V2 A0A8V0XBN6 A0A8V0XB13 A0A8V0XBQ6 A0A8V0XC86 A0A8V0X7W4 A0A8V0X979 A0A8V0XAZ1 A0A8V0XAF5 A0A8V0XBP1 GPR148 A0A8V0X3U3 A0A8V0XAE9 A0A8V0X9S8 A0A8V0X5J0 A0A8V0X6V2 A0A8V0X303 A0A8V0XCX6
A0A8V0XAS7 A0A8V0X3C6 A0A8V0XCG6 A0A8V0XCA4 A0A8V0X9B9 A0A8V0XCZ3 A0A8V0X2M6 A0A8V0X2Q0 A0A8V0XAA7 A0A8V0XCQ7 A0A8V0X6M6 A0A8V0X8L7 A0A8V0XDH8 A0A8V0X312 A0A8V0X516 A0A8V0X726 A0A8V0X4Z3 A0A8V0XCI2

Genes annotated directly: enables, IEA (5):
A0A8V0XAB8 A0A8V0XJH9 GUCY2D LOC101748538 OR52B2L

Identifier: GO:0004984
Synonyms: odorant receptor activity
Parent terms: is a transmembrane signaling receptor activity
Child terms with annotated genes: G protein-coupled olfactory receptor activity (1)
